GO term: olfactory nerve formation
Species: Bos taurus
Database: Gene Ontology annotations
Description: The process that gives rise to the olfactory nerve. This process pertains to the initial formation of a structure from unspecified parts. The olfactory nerve is a collection of sensory nerve rootlets that extend down from the olfactory bulb to the olfactory mucosa of the upper parts of the nasal cavity. This nerve conducts odor information to the brainstem.
Identifier: GO:0021628
Parent terms: is a cranial nerve formation; part of olfactory nerve morphogenesis
Aspect: biological process
Evidence codes: IEA electronic annotation

Genes annotated directly (2):
- PLXNA1 (plexin A1): involved in, IEA
- PLXNA3 (plexin A3): involved in, IEA
